Organism: Mus musculus
Source: Mouse Genome Informatics, Mammalian Phenotype annotations of single-gene genotypes

Genes whose perturbation gives this phenotype (13):
- Abhd11 (abhydrolase domain containing 11): Abhd11<tm1Esco>/Abhd11<tm1Esco> PMID:32579589
- Cerk (ceramide kinase): Cerk<tm1Yiga>/Cerk<tm1Yiga> PMID:17888878
- Ckmt1 (creatine kinase, mitochondrial 1, ubiquitous): Ckmt1<tm2Bew>/Ckmt1<tm2Bew> PMID:14977190
- Drd2 (dopamine receptor D2): Drd2<tm1Schm>/Drd2<tm1Schm> PMID:16525059
- Dync1li1 (dynein cytoplasmic 1 light intermediate chain 1): Dync1li1<m1Emcf>/Dync1li1<m1Emcf> PMID:21471385
- En2 (engrailed 2): En2<tm1Alj>/En2<tm1Alj> PMID:8652061
- Lep (leptin): Lep<m1Yst>/Lep<m1Yst> PMID:21151569
- Npy (neuropeptide Y): Npy<tm1(cre)Tkar>/Npy<tm1(cre)Tkar> PMID:18616565
- Npy6r (neuropeptide Y receptor Y6): Npy6r<tm1Hhzg>/Npy6r<tm1Hhzg> PMID:24411939
- Nsmf (NMDA receptor synaptonuclear signaling and neuronal migration factor): Nsmf<tm1.2Mrkr>/Nsmf<tm1.2Mrkr> PMID:26977770
- Pdyn (prodynorphin): Pdyn<tm1(cre)Czer>/Pdyn<tm1(cre)Czer> PMID:17456788
- Sgk3 (serum/glucocorticoid regulated kinase 3): Sgk3<tm1Dpea>/Sgk3<tm1Dpea> PMID:15971077
- Slc18a2 (solute carrier family 18 (vesicular monoamine), member 2): Slc18a2<tm2Kmo>/Slc18a2<tm2Kmo> PMID:19553450

Phenotype: increased defecation amount
increase in the amount of discharge of feces from the body
Identifier: MP:0003867
Synonyms: increased defaecation amount
Parent terms: is a abnormal defecation amount
